GO term: 1,3-beta-glucanosyltransferase activity
Species: Schizosaccharomyces pombe
Database: Gene Ontology annotations
Description: Catalysis of the splitting and linkage of (1->3)-beta-D-glucan molecules, resulting in (1->3)-beta-D-glucan chain elongation.
Identifier: GO:0042124
Parent terms: is a glucanosyltransferase activity
Aspect: molecular function
Evidence codes: IBA biological aspect of ancestor; IDA direct assay; IGI genetic interaction

Genes annotated directly (4):
- gas1 (1,3-beta-glucanosyltransferase Gas1): enables, IDA PMID:21124977; IBA
- gas5 (1,3-beta-glucanosyltransferase Gas5): enables, IDA PMID:21124977; IBA
- gas4 (1,3-beta-glucanosyltransferase Gas4): enables, IDA PMID:21124977; IGI with gas1 PMID:21124977; IBA
- gas2 (1,3-beta-glucanosyltransferase Gas2): enables, IDA PMID:21124977; IBA
